arteriosclerosis
Drosophila melanogaster, Alliance of Genome Resources disease annotations

An artery disease that is characterized by a thickening and hardening of arterial walls in the arteries.

Identifier: DOID:2349
Synonyms: arterioscleroses; ARTERIOSCLEROSIS DISORDER; arteriosclerotic vascular disease
Parent terms: is a artery disease; is a Arterial Occlusive Diseases
Child terms with annotated genes: Schimke immuno-osseous dysplasia (1); intracranial arteriosclerosis (27); arteriosclerotic cardiovascular disease (61); coronary artery disease (312); intermittent claudication (7)
Further genes annotated only to more specific terms: 307
Evidence codes: IEA electronic annotation

Associated genes (81):
- Acat1 (Acetyl-CoA acetyltransferase 1): marker via orthology, IEA based on ACAT1 (Hsa)
- Akr1B (Aldo-keto reductase 1B): implicated via orthology, IEA based on AKR1B1 (Hsa)
- Aldh-III (Aldehyde dehydrogenase type III): implicated via orthology, IEA based on ALDH3A1 (Hsa)
- Alp1 (Alkaline phosphatase 1): marker via orthology, IEA based on ALPL (Hsa)
- Alp10 (Alkaline phosphatase 10): marker via orthology, IEA based on ALPL (Hsa)
- Alp11 (Alkaline phosphatase 11): marker via orthology, IEA based on ALPL (Hsa)
- Alp12 (Alkaline phosphatase 12): marker via orthology, IEA based on ALPL (Hsa)
- Alp2 (Alkaline phosphatase 2): marker via orthology, IEA based on ALPL (Hsa)
- Alp5 (Alkaline phosphatase 5): marker via orthology, IEA based on ALPL (Hsa)
- Alp6 (Alkaline phosphatase 6): marker via orthology, IEA based on ALPL (Hsa)
- Alp7 (Alkaline phosphatase 7): marker via orthology, IEA based on ALPL (Hsa)
- Alp8 (Alkaline phosphatase 8): marker via orthology, IEA based on ALPL (Hsa)
- Alp9 (Alkaline phosphatase 9): marker via orthology, IEA based on ALPL (Hsa)
- awd (abnormal wing discs): marker via orthology, IEA based on NME2 (Hsa)
- C901 (C901): marker via orthology, IEA based on NOTCH4 (Hsa)
- CG11069 (uncharacterized protein): implicated via orthology, IEA based on ABCG5 (Hsa)
- CG18858 (uncharacterized protein): implicated via orthology, IEA based on LCAT (Hsa)
- CG31121 (uncharacterized protein): implicated via orthology, IEA based on ABCG8 (Hsa)
- CG31683 (uncharacterized protein): implicated via orthology, IEA based on LCAT (Hsa)
- CG7497 (uncharacterized protein): implicated via orthology, IEA based on PTGER4 (Hsa)
- Cht10 (Chitinase 10): marker via orthology, IEA based on CHI3L1 (Hsa)
- Cht7 (Chitinase 7): marker via orthology, IEA based on CHI3L1 (Hsa)
- Cht9 (Chitinase 9): marker via orthology, IEA based on CHI3L1 (Hsa)
- Cyp9b1 (Cytochrome P450 9b1): implicated via orthology, IEA based on Tbxas1 (Rno)
- Cyp9b2 (Cytochrome P450 9b2): implicated via orthology, IEA based on Tbxas1 (Rno)
- Cyp9c1 (Cytochrome P450 9c1): implicated via orthology, IEA based on Tbxas1 (Rno)
- Cyp9f2 (Cytochrome P450 9f2): implicated via orthology, IEA based on Tbxas1 (Rno)
- Cyp9f3 (Cytochrome P450 9f3): implicated via orthology, IEA based on Tbxas1 (Rno)
- Cyp9h1 (Cytochrome P450 9h1): implicated via orthology, IEA based on Tbxas1 (Rno)
- Dif (Dorsal-related immunity factor): marker via orthology, IEA based on Rela (Rno)
- dl (dorsal): marker via orthology, IEA based on Rela (Rno)
- eg (eagle): implicated via orthology, IEA based on ESR1 (Hsa)
- Fur1 (Furin 1): marker via orthology, IEA based on FURIN (Hsa)
- fw (furrowed): marker via orthology, IEA based on APOH (Hsa)
- Hasp (Hig-anchoring scaffold protein): marker via orthology, IEA based on APOH (Hsa)
- Hsl (Hormone-sensitive lipase): implicated via orthology, IEA based on Lipe (Rno) | marker via orthology, IEA based on LIPE (Hsa)
- Hsp60A (Heat shock protein 60A): implicated via orthology, IEA based on HSPD1 (Hsa)
- Hsp60B (Heat shock protein 60B): implicated via orthology, IEA based on HSPD1 (Hsa)
- Hsp60C (Heat shock protein 60C): implicated via orthology, IEA based on HSPD1 (Hsa)
- Hsp60D (Heat shock protein 60D): implicated via orthology, IEA based on HSPD1 (Hsa)
- Idgf1 (Imaginal disc growth factor 1): marker via orthology, IEA based on CHI3L1 (Hsa)
- Idgf2 (Imaginal disc growth factor 2): marker via orthology, IEA based on CHI3L1 (Hsa)
- Idgf3 (Imaginal disc growth factor 3): marker via orthology, IEA based on CHI3L1 (Hsa)
- Idgf4 (Imaginal disc growth factor 4): marker via orthology, IEA based on CHI3L1 (Hsa)
- Idgf5 (Imaginal disc growth factor 5): marker via orthology, IEA based on CHI3L1 (Hsa)
- Idgf6 (Imaginal disc growth factor 6): marker via orthology, IEA based on CHI3L1 (Hsa)
- ItgaPS4 (Integrin alphaPS4 subunit): implicated via orthology, IEA based on ITGA2 (Hsa)
- Lam (Lamin): marker via orthology, IEA based on Lmna (Rno)
- LamC (Lamin C): marker via orthology, IEA based on Lmna (Rno)
- LpR1 (Lipophorin receptor 1): implicated via orthology, IEA based on LDLR (Hsa)
- LpR2 (Lipophorin receptor 2): implicated via orthology, IEA based on LDLR (Hsa)
- mew (multiple edematous wings): marker via orthology, IEA based on Itga7 (Rno)
- Mmp2 (Matrix metalloproteinase 2): marker via orthology, IEA based on MMP14 (Hsa), Mmp14 (Rno)
- ND-13A (NADH dehydrogenase (ubiquinone) 13 kDa A subunit): marker via orthology, IEA based on Ndufs6-ps1 (Rno)
- nec (necrotic): implicated via orthology, IEA based on SERPINA1 (Hsa)
- phu (phurba tashi): marker via orthology, IEA based on ALPL (Hsa)
- Pvr (PDGF- and VEGF-receptor related): marker via orthology, IEA based on KDR (Hsa), Kdr (Rno)
- scb (scab): implicated via orthology, IEA based on ITGA2 (Hsa)
- Snmp1 (Sensory neuron membrane protein 1): marker via orthology, IEA based on CD36 (Hsa)
- Snmp2 (Sensory neuron membrane protein 2): marker via orthology, IEA based on CD36 (Hsa)
- Spn27A (Serpin 27A): implicated via orthology, IEA based on SERPINA1 (Hsa)
- Spn28B (Serpin 28B): implicated via orthology, IEA based on SERPINA1 (Hsa)
- Spn28Da (Serpin 28Da): implicated via orthology, IEA based on SERPINA1 (Hsa)
- Spn28Db (Serpin 28Db): implicated via orthology, IEA based on SERPINA1 (Hsa)
- Spn28Dc (Serpin 28Dc): implicated via orthology, IEA based on SERPINA1 (Hsa)
- Spn28F (Serpin 28F): implicated via orthology, IEA based on SERPINA1 (Hsa)
- Spn31A (Serpin 31A): implicated via orthology, IEA based on SERPINA1 (Hsa)
- Spn38F (Serpin 38F): implicated via orthology, IEA based on SERPINA1 (Hsa)
- Spn42Dd (Serpin 42Dd): implicated via orthology, IEA based on SERPINA1 (Hsa)
- Spn43Aa (Serpin 43Aa): implicated via orthology, IEA based on SERPINA1 (Hsa)
- Spn47C (Serpin 47C): implicated via orthology, IEA based on SERPINA1 (Hsa)
- Spn53F (Serpin 53F): implicated via orthology, IEA based on SERPINA1 (Hsa)
- Spn55B (Serpin 55B): implicated via orthology, IEA based on SERPINA1 (Hsa)
- Spn88Ea (Serpin 88Ea): implicated via orthology, IEA based on SERPINA1 (Hsa)
- Spn88Eb (Serpin 88Eb): implicated via orthology, IEA based on SERPINA1 (Hsa)
- sr (stripe): marker via orthology, IEA based on EGR1 (Hsa)
- Tak1 (TGF-beta activated kinase 1): implicated via orthology, IEA based on Map3k7 (Rno)
- Takl1 (Tak1-like 1): implicated via orthology, IEA based on Map3k7 (Rno)
- Tehao (tehao): implicated via orthology, IEA based on TLR4 (Hsa)
- Tg (Transglutaminase): implicated via orthology, IEA based on F13A1 (Hsa)
- Tl (Toll): implicated via orthology, IEA based on TLR4 (Hsa)
